MIA (Homo sapiens): relations recorded in MSigDB transcription factor motif sets

MIA has its expression controlled by ETS2; HMGA1; NR3C1; PGR; REL; RELA; ZEB1.